Cell type: Stem cell, Undefined
Species: Mus musculus
Database: CellMarker 2.0
Cell Ontology: CL:0000034
Papers: Methionine sulfoxide reductase A as a marker for isolating subpopulations of stem and progenitor cells used in regenerative medicine. Medical hypotheses 2013 (PMID 23415806) | RSPO3 impacts body fat distribution and regulates adipose cell biology in vitro. Nature communications 2020 (PMID 32493999) | Regrow or Repair: An Update on Potential Regenerative Therapies for the Kidney. Journal of the American Society of Nephrology : JASN 2021 (PMID 34789545) | Estrogen receptor alpha and NFATc1 bind to a bone mineral density-associated SNP to repress WNT5B in osteoblasts. American journal of human genetics 2021 (PMID 34906330)
Tissue: Undefined
Condition: normal

Marker genes (5):
- Methionine sulfoxide reductase A: experiment (PMID 23415806)
- Cd24a (CD24a antigen): experiment (PMID 34789545)
- nestin: experiment (PMID 34906330)
- Lgr6 (leucine-rich repeat-containing G protein-coupled receptor 6): experiment (PMID 32493999)
- Lgr5 (leucine rich repeat containing G protein coupled receptor 5): experiment (PMID 32493999)
